# Other emphysema

Organism: Homo sapiens
Source: DisGeNET, all sources
Class: Disease or Syndrome

Score 0.1 to 0.3 (20):
EDNRA ELANE FBN1 FGA FUT8 GCLC HDAC2 IL18 ITGB6 JUN MMP2 MMP9 NFKBIA NOS2 PTGS2 SMO TLR4 KL BLOC1S6 MUS81

UMLS: C0029607
